Organism: Homo sapiens
Source: Gene Ontology annotations
Aspect: molecular function
Evidence codes: EXP inferred from experiment; IEA electronic annotation; ISS sequence or structural similarity

Genes annotated directly (2):
- AKR1A1 (aldo-keto reductase family 1 member A1): enables, EXP PMID:10510318; IEA
- KCNAB2 (potassium voltage-gated channel subfamily A regulatory beta subunit 2): enables, ISS; IEA

GO term: methylglyoxal reductase (NADPH) (acetol producing) activity
Catalysis of the reaction: hydroxyacetone + NADP+ = H+ + methylglyoxal + NADPH.
Identifier: GO:1990002
Synonyms: methylglyoxal reductase (NADPH-dependent, acetol producing)
Parent terms: is a oxidoreductase activity, acting on the CH-OH group of donors, NAD or NADP as acceptor
